# trehalase activity

Organism: Saccharomyces cerevisiae S288C
Source: Gene Ontology annotations
Aspect: molecular function
Evidence codes: IDA direct assay; IMP mutant phenotype

Catalysis of the hydrolysis of trehalose or a trehalose derivative.

Genes annotated directly (1):
- NTH1 (alpha,alpha-trehalase NTH1): enables, IDA PMID:22320399; IMP PMID:22320399

Further genes annotated to more specific terms (2):
ATH1 NTH2

Identifier: GO:0015927
Parent terms: is a hydrolase activity, hydrolyzing O-glycosyl compounds
Child terms with annotated genes: alpha,alpha-trehalase activity (3)
